nme4
Homo sapiens, Harmonizome dataset GeneRIF Biological Term Annotations

NME/NM23 nucleoside diphosphate kinase 4. The nucleoside diphosphate (NDP) kinases (EC 2.7.4.6) are ubiquitous enzymes that catalyze transfer of gamma-phosphates, via a phosphohistidine intermediate, between nucleoside and dioxynucleoside tri- and diphosphates. The enzymes are products of the nm23 gene family, which includes NME4 (Milon et al., 1997 [PubMed 9099850]).[supplied by OMIM, May 2008] (NCBI Entrez Gene Database, 4833)

Set type: biological term
Association: gene-biological term associations from literature-supported statements describing functions of genes
Measurement: association by literature curation

Genes (4):
- ERCC1 (ERCC excision repair 1, endonuclease non-catalytic subunit)
- FLT1 (fms related receptor tyrosine kinase 1)
- NME4 (NME/NM23 nucleoside diphosphate kinase 4)
- PCNA (proliferating cell nuclear antigen)
